abnormal muscle contractility
Mus musculus, Mouse Genome Informatics, Mammalian Phenotype annotations of single-gene genotypes

any anomaly in the ability of a muscle to shorten or to develop increased tension

Identifier: MP:0005620
Parent terms: is a abnormal muscle physiology
Child terms with annotated genes: abnormal vasoconstriction (50); impaired muscle contractility (296); abnormal cardiac muscle contractility (299); abnormal intestinal peristalsis (20); abnormal esophageal peristalsis (1)
Further genes annotated only to more specific terms: 391

Genes whose perturbation gives this phenotype (29):
- Atp1a2 (ATPase, Na+/K+ transporting, alpha 2 polypeptide): Atp1a2<tm2Ling>/Atp1a2<+> PMID:11507009
- Arhgef3 (Rho guanine nucleotide exchange factor 3): Arhgef3<em1Chej>/Arhgef3<em1Chej> PMID:33406419
- Ttn (titin): Ttn<tm1.1Hgra>/Ttn<tm1.1Hgra> PMID:24470489
- Neb (nebulin): Neb<tm1Slbt>/Neb<tm1Slbt> PMID:16902413
- Dmd (dystrophin, muscular dystrophy): Dmd<mdx>/Dmd<mdx> PMID:3440862; Dmd<mdx>/Y PMID:3440862; Dmd<mdx-3Cv>/Y PMID:18385524; 3 more
- Sptbn4 (spectrin beta, non-erythrocytic 4): Sptbn4<Gt(ROSABetageo)62Sor>/Sptbn4<Gt(ROSABetageo)62Sor> PMID:11807096
- Sgcd (sarcoglycan, delta (dystrophin-associated glycoprotein)): Sgcd<tm1Mcn>/Sgcd<tm1Mcn> PMID:10862711
- Myh11 (myosin, heavy polypeptide 11, smooth muscle): Myh11<tm2Peri>/Myh11<tm2Peri> PMID:19011095
- Mtmr14 (myotubularin related protein 14): Mtmr14<tm1Ckq>/Mtmr14<tm1Ckq> PMID:19465920
- Dnm2 (dynamin 2): Dnm2<tm1.1Ics>/Dnm2<+> PMID:27870637
- Ryr1 (ryanodine receptor 1, skeletal muscle): Ryr1<tm1Slh>/Ryr1<+> PMID:16284304; Ryr1<tm1.1Itl>/? PMID:21803290; Ryr1<tm1.1Msnr>/Ryr1<tm1.1Msnr> PMID:21289290
- Kcnma1 (potassium large conductance calcium-activated channel, subfamily M, alpha member 1): Kcnma1<tm1Ruth>/Kcnma1<tm1Ruth> PMID:19220851
- Srl (sarcalumenin): Srl<tm1Hta>/Srl<tm1Hta> PMID:15569689
- Pvalb (parvalbumin): Pvalb<tm1Swal>/Pvalb<tm1Swal> PMID:9950767
- Esr2 (estrogen receptor 2 (beta)): Esr2<tm1Unc>/Esr2<tm1Unc> PMID:15280152
- Ryr3 (ryanodine receptor 3): Ryr3<tm1Vso>/Ryr3<tm1Vso> PMID:9384575; Ryr3<tm1Vso>/Ryr3<tm1Vso> PMID:10581317
- Grk5 (G protein-coupled receptor kinase 5): Grk5<tm1Rjl>/Grk5<tm1Rjl> PMID:14565944
- Lep (leptin): Lep<ob>/Lep<ob> PMID:12355168
- uns (unsteady): uns/uns
- Ca3 (carbonic anhydrase 3): Car3<tm1Gkim>/Car3<tm1Gkim> PMID:15509796
- Sgca (sarcoglycan, alpha (dystrophin-associated glycoprotein)): Sgca<tm1Kcam>/Sgca<tm1Kcam> PMID:9744877; Sgca<tm2Kcam>/Sgca<tm2Kcam> PMID:18252746
- Cacna1s (calcium channel, voltage-dependent, L type, alpha 1S subunit): Cacna1s<tm1.1Cann>/Cacna1s<+> PMID:23187123; Cacna1s<tm1.1Cann>/Cacna1s<tm1.1Cann> PMID:23187123
- Tpm3 (tropomyosin 3, gamma): Tpm3<tm3Pgun>/Tpm3<tm3Pgun> PMID:19005216; Tpm3<tm4.1Pgun>/Tpm3<tm4.1Pgun> PMID:19005216
- Mybpc2 (myosin binding protein C, fast-type): Mybpc2<tm1Ssad>/Mybpc2<tm1Ssad> PMID:33888578
- Mylk (myosin, light polypeptide kinase): Mylk<tm1Avs>/Mylk<tm1Avs> PMID:16461919
- Scn4a (sodium channel, voltage-gated, type IV, alpha): Scn4a<tm1.1Cann>/Scn4a<tm1.1Cann> PMID:21881211
- Kcnmb1 (potassium large conductance calcium-activated channel, subfamily M, beta member 1): Kcnmb1<tm1Rwa>/Kcnmb1<tm1Rwa> PMID:11731577
- Tnnt1 (troponin T1, skeletal, slow): Tnnt1<tm1Jin>/Tnnt1<tm1Jin> PMID:24445317; Tnnt1<tm1.2Jin>/Tnnt1<tm1.2Jin> PMID:24445317
- Mpzl3 (myelin protein zero-like 3): Mpzl3<tm1Tacz>/Mpzl3<tm1Tacz> PMID:23715724
